Compounds and their targets, DrugCentral
Organism: Influenza A virus (strain A/Duck/Ukraine/1/1963 H3N8)

oseltamivir: Neuraminidase (Q07599; pIC50 8.05; enzyme)
zanamivir: Neuraminidase (Q07599; pIC50 8.13; enzyme)
